Organism: Rattus norvegicus
Source: Gene Ontology annotations
Aspect: molecular function
Evidence codes: IBA biological aspect of ancestor; IDA direct assay; IEA electronic annotation; ISO sequence orthology

Genes annotated directly (1):
- Adcyap1: enables, IDA PMID:9603988; IBA; IEA; ISO

GO term: pituitary adenylate cyclase activating polypeptide activity
The action characteristic of pituitary adenylate cyclase activating polypeptide, a peptide produced in the hypothalamus that binds to receptors to exert pleiotropic effects including control of neurotransmitter release, vasodilation, bronchodilation, activation of intestinal motility, increase in insulin and histamine secretion, immune modulation, and stimulation of cell proliferation and differentiation.
Identifier: GO:0016521
Synonyms: pituitary adenylyl cyclase activating polypeptide activity
Parent terms: is a hormone activity
